# sensory organ morphogenesis

Organism: Canis lupus familiaris
Source: Gene Ontology annotations
Aspect: biological process
Evidence codes: IEA electronic annotation

Morphogenesis of a sensory organ. A sensory organ is defined as a tissue or set of tissues that work together to receive and transmit signals from external or internal stimuli. Morphogenesis is the process in which anatomical structures are generated and organized. Organs are commonly observed as visibly distinct structures, but may also exist as loosely associated clusters of cells that work together to perform a specific function or functions.

Genes annotated directly (1):
- MYO7A (myosin VIIA): involved in, IEA

Further genes annotated to more specific terms (78):
- EPHB2 (EPH receptor B2)
- RP1 (RP1 axonemal microtubule associated)
- TWIST1 (twist family bHLH transcription factor 1)
- RPGRIP1 (RPGR interacting protein 1)
- SOX11 (SRY-box transcription factor 11)
- MYO3B (myosin IIIB)
- SOX9 (SRY-box transcription factor 9)
- PTF1A (pancreas associated transcription factor 1a)
- RPGR (retinitis pigmentosa GTPase regulator)
- CRB1 (crumbs cell polarity complex component 1)
- STRA6 (signaling receptor and transporter of retinol STRA6)
- CHD7 (chromodomain helicase DNA binding protein 7)
- USH1C (USH1 protein network component harmonin)
- LCTL (lactase like)
- NIPBL (NIPBL cohesin loading factor)
- CRB2 (crumbs cell polarity complex component 2)
- PLS1 (plastin 1)
- PHACTR4 (phosphatase and actin regulator 4)
- EYA1 (EYA transcriptional coactivator and phosphatase 1)
- TENM3 (teneurin transmembrane protein 3)
- CYP26B1 (cytochrome P450 family 26 subfamily B member 1)
- WHRN (whirlin)
- TDRD7 (tudor domain containing 7)
- POU3F4 (POU class 3 homeobox 4)
- HOXA1 (homeobox A1)
- CLRN2 (clarin 2)
- NECTIN3 (nectin cell adhesion molecule 3)
- POC5 (POC5 centriolar protein)
- RS1 (retinoschisin 1)
- ZHX2 (zinc fingers and homeoboxes 2)
- SIX3 (SIX homeobox 3)
- SAMD7 (sterile alpha motif domain containing 7)
- PDZD7 (PDZ domain containing 7)
- DZANK1 (double zinc ribbon and ankyrin repeat domains 1)
- FBN1 (fibrillin 1)
- NEUROG1 (neurogenin 1)
- TIFAB (TIFA inhibitor)
- MYO6 (myosin VI)
- EDNRA (endothelin receptor type A)
- TBX2 (T-box transcription factor 2)
- TPRN (taperin)
- OSR1 (odd-skipped related transcription factor 1)
- CALB1 (calbindin 1)
- KCNQ1 (potassium voltage-gated channel subfamily Q member 1)
- SIX4 (SIX homeobox 4)
- FBN2 (fibrillin 2)
- MFAP2 (microfibril associated protein 2)
- INTU (inturned planar cell polarity protein)
- HDAC1 (histone deacetylase 1)
- NOG (noggin)
- PROX1 (prospero homeobox 1)
- NRL (neural retina leucine zipper)
- OTOP1 (otopetrin 1)
- GSC (goosecoid homeobox)
- LHX1 (LIM homeobox 1)
- TFAP2B (transcription factor AP-2 beta)
- EPHA2 (EPH receptor A2)
- SOX12 (SRY-box transcription factor 12)
- TH (tyrosine hydroxylase)
- LRP5 (LDL receptor related protein 5)
- RDH13 (retinol dehydrogenase 13)
- LRIG3 (leucine rich repeats and immunoglobulin like domains 3)
- IFT122 (intraflagellar transport 122)
- FZD5 (frizzled class receptor 5)
- HIPK2 (homeodomain interacting protein kinase 2)
- LRIG1 (leucine rich repeats and immunoglobulin like domains 1)
- SOBP (sine oculis binding protein homolog)
- THY1 (Thy-1 cell surface antigen)
- C12orf57
- MFAP5 (microfibril associated protein 5)
- SOX4 (SRY-box transcription factor 4)
- RPGRIP1L (RPGRIP1 like)
- PROM1 (prominin 1)
- TMIE (transmembrane inner ear)
- ATF4 (activating transcription factor 4)
- FOXE3 (forkhead box E3)
- TTC39C (tetratricopeptide repeat domain 39C)
- SDK2 (sidekick cell adhesion molecule 2)

Identifier: GO:0090596
Parent terms: is a animal organ morphogenesis; part of sensory organ development
Child terms with annotated genes: ear morphogenesis (30); nose morphogenesis (1); tongue morphogenesis (4); eye morphogenesis (48)
